# X-linked mental retardation Gustavson type

Organism: Rattus norvegicus
Source: Rat Genome Database disease ontology annotations
Evidence codes: ISO sequence orthology

A syndromic X-linked intellectual disability that is characterized by intrauterine growth retardation, microcephaly, hypotonia, and severe global developmental delay, usually resulting in death in infancy or early childhood that has material basis in hemizygous mutation in the RBMX gene on chromosome Xq26.

Genes annotated directly (1):
- Rbmx (RNA binding motif protein, X-linked): ISO from CTD; ISO from OMIM

Identifier: DOID:0081123
Synonyms: GUST; Gustavson syndrome; Gustavson type of X-linked syndromic intellectual developmental disorder; intellectual developmental disorder with optic atrophy, deafness, and seizures; intellectual developmental disorder, X-linked syndromic, Gustavson type; Mental retardation with optic atrophy, deafness, and seizures
Parent terms: is a syndromic X-linked intellectual disability; is a visual epilepsy; is a optic atrophy; is a Deafness
